TG(16:1(9Z)/22:4(7Z,10Z,13Z,16Z)/22:5(4Z,7Z,10Z,13Z,16Z))
Homo sapiens, Harmonizome dataset HMDB Metabolites of Enzymes

Link: http://www.hmdb.ca/metabolites/HMDB48889
Set type: metabolite
Association: protein-metabolite associations by manual literature curation
Measurement: association by literature curation

Genes (34):
APOA1, APOA4, APOA5, APOB, APOC3, APOE, CD36, CEL, CES1, CETP, CPT1A, CPT1B, CPT2, DGAT1, DGAT2, LIPA, LIPC, LIPE, LIPF, LIPG, LPL, MGLL, MOGAT1, MOGAT2, MOGAT3,
MTTP, P4HB, PLB1, PNLIP, PNLIPRP1, PNLIPRP2, PNPLA3, PNPLA4, SLC27A1
